Organism: Homo sapiens
Source: Enrichr library Rummagene signatures
Set type: gene sets mined from supplementary tables of open-access papers
Resource: https://rummagene.com/

Labelled down (1485):
MFAP3, ANXA6, PHKB, DNAJC15, ADGRA2, COMMD3, NAPRT, PHLDB1, CCDC125, IRX1, ASL, BNIP3L, CUL1, STAU2, H1-10, CCS, ARHGEF19, CDSN, ATP5F1EP2, ATP2C1, MGST2, UBA7, BMP3, EED, PRMT2,
SNX3, OCIAD2, C1QTNF12, GYG1, KLHL17, COL27A1, PDLIM2, PPFIBP1, CALM3, MYADM, XPC, ZFAND1, GALNT1, NFATC1, OSR2, NHERF2, SCIN, SLC25A23, SWAP70, TMEM98, B3GNT3, SLC27A3, DENND2B, JAM3, CCL27,
IDH1, S100A10, SOAT1, ARAP3, NTN3, ZDHHC17, ZNF148, CFL1, ITPRID2, MAMDC2, ZDHHC4, PGAM4, GET1, ALDH3B1, PCDH7, PTP4A3, P3H3, DYNC2I2, HCFC1R1, PSMB10, IGF2, CACHD1, CNTNAP4, PPP1R2, GATA6,
PCMTD2, KANK3, SMAD3, HSPA2, TPM2, MTMR11, MAGOHB, COA3, ITGBL1, IGSF3, PLEKHA2, RALGDS, IRX2, PLEKHA4, IQCE, FADD, USE1, PRKAB2, GPC4, CALD1, NME7, COL16A1, ACTB, PDE1A, CLDN1,
KDM6B, RAB11FIP2, KIF26B, ADSS1, MDM2, TMEM126B, TRPT1, HNRNPA1L3, PSME1, NPDC1, TSKU, MED23, YIF1A, ARL8A, DLX2, ANKFY1, TPP2, KCTD2, BASP1, RABL2A, GRAMD1B, LDB2, PGGHG, HINT2, RTKN,
CTTN, CDH3, GALNT18, BMF, CETN2, NUB1, GOLPH3L, STRA6, PCDH17, PITPNM2, PSKH1, SOX9, SLC19A2, TUBB2B, DOCK1, KLHL22, CEP41, RAP1BL, TMEM63A, MAP2K4, ZMAT3, TRIM21, ARHGAP22, EXTL2, ADSS2,
NME5, FNDC3B, EIF4G2, TNFRSF11B, PARP14, PRTN3, RBBP9, CDK19, SELENOM, MRPL54, FAH, PGF, AHDC1, ACCS, SAMD14, B3GNT6, EID2, BTBD1, SASH1, DRD2, ABCD1, ARL6, RHBDD3, CLEC2D, SLC16A13,
BNC2, NPHP1, MARK2, ATF5, RREB1, CLEC11A, CRMP1, P2RX6, ACP3, TTC8, ZFAND6, MMP2, TKFC, ARF5, IFT81, NIPSNAP1, VPS4A, SRC, PDGFRB, RDH14, FMOD, ANKRD46, UGT1A8, RAB3IL1, EPHA1,
COL1A1, MYH10, SLC2A3, METTL21A, PHYKPL, FCGRT, SLC35E3, ARHGEF4, CDKN1B, GAS2L1, CPSF6, ADD1, KCNAB1, ST6GALNAC2, NID2, TOMM22, CAP1, FAM162A, ARHGAP10, S1PR3, DCTN4, ABHD4, BRDT, SLC25A45, ACLY,
MR1, HMGCL, ASF1A, FAM131A, UGT1A7, S100A4, ZFYVE1, GLRX3, IFIT3, ADAR, RNF2, RPGRIP1L, RASGRF1, CAPN6, ARMC9, PMAIP1, YWHAB, PFN2, CPXM1, CEP164, PPL, ADAMTS1, CCDC91, EEF2, ZHX1,
GNA11, DCP1B, ITGB3BP, CRYZL1, PHLDA3, RLN3, EIF3M, COL1A2, HR, VEGFD, HTRA3, DPEP1, RAB5C, RGMA, ASB3, DYNC2LI1, B3GNT5, PODN, PDCD4, ARL6IP1, BLMH, RTN2, WLS, BSCL2, PLD1,
EGR1, GSPT2, EGLN3, SIPA1, DRC4, APAF1, EN1, ELOC, TBC1D2B, SLAMF8, RBM4B, CD276, STXBP2, PIAS4, WASHC3, CCL11, ANGPT2, PROKR1, CSRP2, RTL6, PSMB9, HS1BP3, GULP1, TMEM150A, ANKS6,
ADAMTS16, RNPEP, RAC3, DNAJC7, PHAX, SLC39A11, PRKAR1A, IFT88, UNC5CL, EBF2, NME4, PLEKHG4, RGS17, PEX3, INPP5E, COL4A5, MATN4, NEDD4, HNRNPA1, GPSM2, ALX1, BTRC, B3GALT4, ARHGAP35, PI4KB,
AP3D1, FRK, COG4, DAG1, RTP4, CPNE6, CCM2, UGT1A9, RNF144A, PCYOX1L, TCF7L2, TLE5, RAP1B, PES1, PTGIS, LMTK1, AQP1, NABP1, COL6A1, SLC40A1, AOC3, RBCK1, IGF2BP2, GNAO1, CYGB,
OR1D5, TRO, SERINC1, CCDC90B, ARNT2, GNG7, DOLK, GALNT12, HEBP2, TRPV2, MAF, DKK3, CYTH3, PPP1R2B, GSTM2, TMEM138, PLVAP, ZFHX4, PRSS23, RALY, RIGI, HDAC5, CTDSP2, PPP3CC, TGFBI,
CXXC1, OR1D2, KDM5D, LMOD1, S100A1, DTNA, SP140, SH3BP5L, JAK3, EPM2AIP1, CAPN2, KCNB1, CCL8, NT5M, NIPSNAP2, MVP, RPE, FZD2, ACSF3, PRELP, ALDH4A1, SERTAD3, STYX, PORCN, PLTP,
CUL7, TSPAN18, KANK4, DPYSL3, PLD3, SCG2, HSD17B11, IGDCC4, ZFHX2, ZFAT, AP1B1, PCDHB14, OSR1, BTG1, CLSTN1, PPP1R3C, SEMA5A, PLPP1, ZYX, LGALS9, ST8SIA2, MSLN, CSNK1G3, ALCAM, CD164,
WNK1, EML4, DDIT4L, TRAP1, NDFIP1, AKAP12, POU6F1, GAB1, BCS1L, IGF2BP1, UBE3B, IRF9, CREB3L1, BBC3, SETD5, STK25, CHSY1, EPHX1, HMG20A, EMB, IL17RD, MID1, CACNG7, FGFR1OP2, PPIL2,
SH3RF3, TLE4, THAP12, TMCC2, GBP1, HEXD, SLC6A15, HPS1, CDH2, RPS15, SPARC, DPYSL2, PEX19, NCOA5, LMAN2L, CRIP2, SEMA4B, NCOR1, SS18, R3HDM2, SORL1, PCBD2, ANO1, EIF4B, MCCC1,
GNA13, PFDN5, PCGF2, OR1D4, SLC27A1, SHPRH, FAHD1, HYI, PRKACB, IVD, BBX, TRIM8, SCARA3, GCC2, ARMCX6, CHST2, MAP3K14, NBR1, IFITM3, PRKCA, PALM, SCCPDH, PHETA1, PCCB, GAA,
RGS14, FKBP9, MAPK11, ACADL, DNM1, IL18, PCDHB5, LRRC28, TMEM17, CALCOCO1, CBLB, BACH2, H2AJ, LPXN, SH3PXD2B, SNAI3, APBB2, CDC37, TMEM106A, GBF1, KIF21B, ANGPTL4, ASCC1, PJA1, ITGA11,
PCDHB16, VCAM1, ATF7, SLC2A14, LTO1, GRAMD4, ADCY1, YEATS2, DEGS1, INHBE, UBE2N, MAGEH1, EMILIN1, PGAM1, MEIS2, TMEM9, GSTM1, SESN2, DENND2A, GPR176, F8, SEPTIN8, SH3KBP1, ZKSCAN1, MLF1,
SH3TC2, PSRC1, PER1, TBX18, FRMD6, IP6K1, CIRBP, BDH2, FOXG1, DLX1, BCL9L, HELZ, SGPL1, RFTN2, TCEA3, MGMT, RIN2, CYP1B1, DENND6B, PTHLH, IRX5, EI24, MIDN, ZBTB24, CDC42EP4,
TPP1, NDRG2, RUNX1T1, DUSP10, THRA, HPS6, DNALI1, SLC1A3, PLA2G7, SLC24A3, EMC9, EFEMP2, MRPS27, PTPRB, BET1L, PARVA, PPP1R2P1, ITGA2B, FMO3, CDC42EP5, BAG3, GNS, S100A6, IFT52, PIK3CA,
CERCAM, MOB3A, FIBCD1, REEP1, PCDH18, PPP1R16A, MAPRE3, SEMA3F, CDC42EP2, MAML1, TLCD5, TRERF1, DNAJC5, MMP11, CTSF, CDK5RAP1, POU3F4, HIGD1A, KLHL9, TMEM141, DAPK1, DCAF4L1, DRC2, PPP1R9A, MAP3K1,
CIDEB, GNPDA2, PCYT1A, CSNK1G2, SAR1A, SSPN, PEPD, PLXDC1, TULP2, FURIN, EBPL, GSE1, SNAPIN, ST7L, DCXR, TIGD2, LRRN3, NFIC, BCAP29, TAP1, REV3L, SNX6, SYAP1, LGALS7B, CBARP,
TAX1BP3, IMPACT, BMPR1A, DNASE2, DVL2, DECR2, DCN, LGALS9C, KLHL7, NR2C1, PPM1E, APP, DUSP7, ZCCHC12, LRRN4CL, PARD6G, CEP120, SMARCB1, POFUT2, OSGEP, RERG, SCAMP4, BTC, CAVIN3, CTNNB1,
ADRB2, MARCKS, NAXD, SLC25A3, OGN, NFIX, HTRA1, MCM6, SNRPA, LRP1, ZFP42, MEN1, UGCG, MYCBPAP, NDN, TOMM40, PCDHB3, PDLIM4, BACE1, SLC38A10, DCAF4L2, PLAC1, DTX4, CTSH, RUFY1,
EFEMP1, LRRC57, COG1, HIKESHI, TTYH3, COPS8, CAPN5, TNNT1, REEP5, VAMP5, CYB561, PBX3, SLC8A1, AMMECR1L, GTF3C1, ENOX1, CDHR1, LRP4, SLC4A3, CRLF3, CDYL2, KHK, XPA, TCF12, TAP2,
CDKN1C, NOCT, CSRP1, TRIM37, ID4, CCNDBP1, LHX8, L3MBTL3, SLC25A36, PCDHB10, RASL11B, CPQ, RPL22, PARP3, HACL2, TSPYL1, TCF4, SERPING1, TCAF2, DUSP18, EPS8, LARP6, MARCHF6, NUP210, FUNDC2,
ETV1, NECAB2, IFI35, SCARF2, MXRA8, PACS2, SLX4, MARCKSL1, FLT1, EGR2, PTK7, RAB32, RAB9A, PLPP6, RAB22A, RAP2A, PCDH20, MORN2, FAT4, CHCHD6, POLL, MGAT4B, KRABD3, JMJD1C, HDHD3,
SLC38A4, DCAF4, CNOT2, CTPS2, CREB3L4, CELF2, RRAS2, PPP6R3, SLC17A6, REXO1, TGFB1I1, TCN2, FIBP, MERTK, CDC42EP1, HEXIM1, ADNP, TSPAN3, SMARCE1, FAM117B, HDAC11, SDF2, NIT1, PAPSS1, TNIP1,
PAK1, LRIG3, DYRK1B, SLC67A1, MAP1LC3B2, STT3B, FARS2, ST6GAL1, CNTLN, MMP9, RBBP7, LGALS9B, GPX3, NNAT, GBP3, PAQR7, JUN, EFNB2, FAM168A, ZFP62, SRSF3, VPS33A, EGLN1, GIMAP1, SATB1,
NUP98, RXYLT1, CLCC1, RSAD2, THAP4, LENG9, ZFHX3, CRABP1, PRR7, SLC6A6, MGP, DUSP6, RBMS3, TNN, USP25, MBOAT2, XPNPEP2, ZEB1, AHNAK2, UBE2NL, AFG1L, TRAK1, NAV1, CDO1, ZNRD2,
GNAI2, ESPN, SFXN4, AK1, DCAF12, PNCK, NPR2, RAB3IP, SALL2, PEX2, BCL2L11, TENM4, MANEA, SFXN3, GPR146, UBE2Q1, DISP1, TOP3B, NLGN2, FBXO36, CD81, TRIOBP, FNTB, RPEL1, C2,
GNA12, MX1, IFITM1, LASP1, SEC23A, PLAGL2, IL33R, TEX9, CHURC1, RPL22L1, SETD1B, AGO2, PIAS3, ABHD12, KLF4, TK2, SNX5, IRF1, GIPC2, SORT1, IFT22, TLE2, HIC1, SMARCA2, ZNF496,
NAP1L1, FUBP1, ZFR, TADA1, THUMPD1, MRPL24, TCAF2C, CCDC85B, STAT2, ADCY7, NSMAF, PIP4P2, TIMP2, CUEDC2, NAGK, RALB, PTGR3, LSM10, SLU7, TBX20, EIF1B, VHL, FSCN1, NDUFA3, BRWD1,
CDK5R1, LENG1, INSIG2, PKIG, OGFR, PAX3, VANGL2, TRIB2, PIR, NCBP2L, IRF7, KDM5B, KCNMB4, SEMA4G, PGLS, RNF145, SFRP1, GLT8D2, COL18A1, COQ8B, DUSP23, ZKSCAN3, ATP5F1A, HMGN3, FZD6,
TSC22D3, AKAP7, DMWD, HACD4, SLC1A4, ZCCHC14, YIPF5, SESN1, NENF, RRAD, TRAPPC6A, MLKL, CD82, GATA3, LDB1, COL4A2, SLC29A3, HECTD3, GABARAP, SPECC1L, P4HA1, DDX3Y, TCF3, GSDMD, AP4S1,
TERF2, HSPA12B, RNPEPL1, POFUT3, NPEPL1, HIP1, AEBP1, ICA1, CTXN1, MCTS2, SPARCL1, NDUFC2-KCTD14, AMIGO2, CRYGS, WNT5B, TAPBP, VASN, HOXC6, MTAP, WNT10A, CCN4, PIK3IP1, TMED10, SIRPA, NPTX1,
ATP7A, IGF2R, PHTF1, PITPNA, FCHSD2, MXI1, CDKN2C, RFNG, RNF135, NDUFC2, MYL6B, OS9, INTS4, CHMP1B, ZFP37, LPL, UBE2L6, GATA2, FHL2, IGSF9, ZRSR2P1, LTBP4, ARPP19, DCLK2, PLPP2,
ARHGEF15, TNRC6C, MEF2C, CAVIN1, GRPEL2, RAI1, USP47, ASAH2, EID1, EIF3F, SLC25A1, FGFR1, OAZ2, RBP1, ITM2B, SNN, DPT, DHX58, PDGFRA, KRAS, VWA5A, LTBR, RBMS2, NOTCH3, HOXA7,
SERTAD4, SUFU, ARL3, RCN3, GSTM5, PEAR1, MMP16, IRGQ, IGFBP6, ARSB, PTPRF, NR2F2, CXCL16, GUCA1ANB-GUCA1A, SP140L, PDZRN3, SLC16A11, CCDC80, CELA1, ATP6V0E2, RHOB, SERPINF1, EFNB1, GJC1, GSX2,
CTNNA1, PCDHGC3, CAPN1, MBP, ZMAT5, TNRC6A, H1-0, GPC3, SHOX2, SMO, P2RY6, USF1, CTNNAL1, COL5A1, PTS, IL7, SCRN1, MATN2, HMGCLL1, MGRN1, THBS2, CRYZ, TLK2, ZBTB45, GANAB,
IFT122, MAP1LC3B, RPRM, PPP1R14C, ARTN, SUCLG2, ACADVL, ZHX3, ATN1, CD200, DCAF5, EDIL3, KCTD15, NOL3, MAPKAPK3, OCRL, GAMT, SORBS3, SCUBE3, SEC16B, RNF14, CNPY2, GPNMB, ARX, MEIS1,
SYTL4, ZFP57, MMP14, SMARCAL1, CD248, EHBP1, CPT2, LTBP3, PIK3R1, VAMP4, SLC14A1, PYGO1, LUM, POLR1F, PDGFC, PTGES, TBX1, SERTAD2, MGST1, RBM5, THY1, DNAJC18, TDRKH, TUBGCP2, HEXIM2,
PSMB8, ITM2A, BCLAF1, RGS10, ATG3, BLCAP, LMNB1, LBH, PTTG1IP, SMARCA1, PIK3R4, CHST10, BLOC1S5, NOTCH1, XYLT2, SFXN5, TCTN3, MRPL23, FES, LYSMD2, SLC16A4, SND1, NUDT16L1, SPART, ULK2,
CAMK2G, CHST14, GPR153, TOR3A, PAPOLG, BAD, ISL1, HINT3, ARL1, MRC2, FZR1, HACE1, ARMCX1, PTDSS2, IGFBP4, RPL27A, COL4A1, TFPI, REG3G, TRIM11, VCL, SNAP29, TPGS1, SIRT1, MGAT3,
CCL13, GNG11, FAM20B, RBM43, UGT1A10, RHBDF1, IDH2, AGTRAP, HK1, PTN, SELENOW, MSRB2, PACS1, CACNA1G, RNF19A, CAMK2B, TMEM134, B3GALT6, RWDD3, SCP2, LRRC15, DIS3L2, PIP4K2B, DDX50, TXLNA,
GALR2, YWHAE, TEX264, EIF4EBP2, AK3, DGCR2, ANGPTL1, TSPAN14, XBP1, MTCH1, ENO2, SFT2D2, AMDHD2, DDAH2, TBC1D9B, HS2ST1, ZFP36L1, INO80B, SRPX, SLC66A3, PSME2, GREM1, CTDSPL, LIG3, FAABTP,
VPS53, TFAM, RAMP2, AXIN2, NDUFB5, UBTD2, PDK4, FABP3, MYO1B, LYPLAL1, CDK14, DIRAS1, KDM3A, ST3GAL6, ECHDC2, ADAMTSL4, PCDHGB7, SPACDR, LYRM2, GATD1, FBXO7, MFAP2, CAV1, PRRX1, ASPHD2,
UTY, LGALS3BP, MRPL55, ZNF235, TSPAN6, ALX4, MED16, RUNDC1, NEURL1, GPRC5B, SKP1, HHAT, DNAJC30, NID1, PXDN, THTPA, NAB2, HOXA5, USP11, KAZALD1, PRKAG2, CYB561A3, CDKN1A, YEATS4, MEST,
FMO1, HAUS1, PEG10, CRELD1, ELK3, GNPDA1, FAM171A1, MAP2K2, SEPTIN5, TPST1, MX2, EXOC4, CLN3, MIX23, LIMA1, IGFBP3, RBM4, RCBTB2, REEP3, PCMT1, GPR75-ASB3, CYBA, SEPTIN9, PEG3, HPS5,
LRP11, CRACR2B, TGFB3, PMP22, PODXL2, ARHGDIB, POSTN, ZKSCAN4, ZNF219, ATP5MC2, EVI5L, RPL30, RABL2B, PAFAH1B3, PFDN1, DARS1, MEX3A, RAB15, COL12A1, TUG1, TSPYL6, CKB, CEP89, CDH11, ELP1,
MAN2A1, SNX4, TRRAP, ANXA1, GORAB, IL4I1, DALRD3, LRFN3, MYLK, TDRD7, GNG2, SCARA5, SPON2, OBSL1, SLC16A9, GAS2, POFUT4, SGSH, C2CD3, CCNG1, MCC, HYCC1, RAB36, PIDD1, SGSM2,
RUNX1, RPL29, CBX8, RNF115, IER3IP1, ISYNA1, CD34, VRK3, PCYT1B, SMTN, CADM1, PCDHB9, NHSL1, JDP2, TTC3, COL6A2, TMSB4X, TMEM177, KIFAP3, ARID2, GBP2, KCTD12, HS6ST1, MEGF10, AR,
RALGPS2, TLCD1, ZCCHC18, FRS2, ACTN3, LGALS7, CAPG, LZTR1, IFT27, ANK3, DCTN6, NFATC4, COPZ2, NPR3, MAB21L2, GPRASP1, ZRSR2, TTC5, LYSMD4, EXOC7, SPRED1, OLFML2B, ADAMTS2, CHURC1-FNTB, EDNRA,
CAPSL, TREX1, EDNRB, ALDH6A1, KCTD3, IGF1, B9D1, RSRC1, EPHA7, PRKAR1B, VDAC1, ATP5F1E, GGTA1, KLHL10, TPCN2, SCLY, PRDX3, HINT1, PARP12, HNRNPA1L2, HDAC7, NSUN3, GNAQ, ZFP41, CNN2,
OAF, BMP1, PALLD, FZD1, GLIPR2, SAMD9L, NEK4, VPS37D, SRPX2, CUX1, KLF2, RHOU, TGFBR1, SSBP3, RECK, STAT1, MXRA7, PPP1R3B, COTL1, NCBP2, ZNF292, MTRF1L, CCT2, PHLDA2, PLCL2,
APPL2, FAM110B, ZMYND8, ZNHIT2, GPR85, TGFBR2, GUCA1A, AHNAK, MFAP4, FAM13A

Gene list: PMC3074206-NIHMS251599-supplement-2.xls-down-regulated-Unnamed 2
Study: PMC3074206
